# Pulmonary Hypertension

Organism: Homo sapiens
Source: Harmonizome dataset DisGeNET Gene-Phenotype Associations
Set type: phenotype
Association: gene-phenotype associations curated from genetic association studies
Measurement: genetic association by data aggregation from genome-wide association and other genetic association studies

Increased VASCULAR RESISTANCE in the PULMONARY CIRCULATION, usually secondary to HEART DISEASES or LUNG DISEASES.. A syndrome with pathological changes in the pulmonary arteries and impaired PULMONARY CIRCULATION that can be the result of PULMONARY HYPERTENSION. Ayerza syndrome is characterized by slowly developing ASTHMA; BRONCHITIS; DYSPNEA; and CYANOSIS in association with POLYCYTHEMIA. (Experimental Factor Ontology, EFO_0001361)

Genes (156):
ABCA3, ACE, ACKR5, ACVRL1, ADM, AGT, ALAS1, ALOX5, ALOX5AP, ANGPT1, ANGPT2, APOE, ARG1, ARG2, ARHGEF6, ATP2A2, ATP5F1A, ATP5PF, ATP7A, BCL2, BCL2L1, BDKRB2, BIRC5, BMP2, BMP7,
BMPR1B, BMPR2, BRD4, CA9, CALCA, CASR, CAV1, CAVIN1, CBLN2, CCL1, CCL2, CCN2, CD40, CD40LG, CDKN1A, CDKN1B, CLU, COL1A1, COL4A1, CPS1, CX3CL1, CX3CR1, CXCL8, CYBA, CYBB,
CYP1A1, CYSLTR1, ECE1, EDN1, EDNRA, EDNRB, EGR1, EIF2AK4, EPAS1, EPHX2, ESR2, F2, F3, FBLN5, FGA, FGF2, FGFR1, FOXO1, GATA4, GATA6, GBA1, GDF2, GJA1, GREM1, HAS1,
HAS2, HAS3, HDAC1, HDAC5, HIF1A, HIF3A, HK1, HLA-A, HMGB1, HMGCR, HMOX1, HTR2B, HYAL1, HYAL2, ID1, IL13, IL6, JUN, KCNA5, KCNK3, KCNMA1, LEPR, LOX, MFN1, MMP1,
MMP9, MTOR, MYC, NAMPT, NFATC2, NOS2, NOS3, NOX4, NPPA, NPPB, PDE3A, PDE5A, PDGFA, PDGFB, PDIA3, PECAM1, PLA2G7, PPARG, PRKG1, PTGIS, PTGS2, RAMP2, RELA, RHOA, SELP,
SERPINA1, SERPINE1, SLC2A4, SLC31A1, SLC6A4, SMAD1, SMAD4, SMAD6, SMAD7, SMAD9, SMPD3, SOD2, TAC1, TACR1, TACR2, TERT, TGFA, TGFBR1, TGFBR2, TNC, TNF, TPH1, TRPC3, TRPC4, TRPC6,
UTS2, UTS2B, VCAM1, VEGFA, VIP, VWF

Link: https://www.disgenet.org/browser/0/1/0/C0020542
